Organism: Homo sapiens
Source: Orphanet rare diseases and associated genes

Associated genes (3):
- LGI1 (leucine rich glioma inactivated 1): disease-causing germline mutation(s) (loss of function), PMID:12601709 PMID:20301709
- MICAL1 (microtubule associated monooxygenase, calponin and LIM domain containing 1): disease-causing germline mutation(s), PMID:29394500
- RELN (reelin): disease-causing germline mutation(s), PMID:26046367

Disease: Epilepsy with auditory features
A rare, genetic, familial partial epilepsy disease characterized by focal seizures associated with prominent ictal auditory symptoms, and/or receptive aphasia, presenting in two or more family members and having a relatively benign evolution.
Identifier: ORPHA:101046
Parent terms: is a Variable age-onset epilepsy syndrome
